Structure: C2 annulus fibrosus
Species: Mus musculus
Database: Alliance of Genome Resources curated wild-type expression
Identifier: EMAPA:19421
Parent terms: is a annulus fibrosus; part of C2 intervertebral disc
Aspect: anatomical structure

Genes expressed here (1):
- Cdh2 (cadherin 2): (TS23, RNA in situ) PMID:21267068
